phosphatidylethanolamine acyl-chain remodeling
Drosophila melanogaster, Gene Ontology annotations

Remodeling the acyl chains of phosphatidylethanolamine, through sequential deacylation and re-acylation reactions, to generate phosphatidylethanolamine containing different types of fatty acid acyl chains.

Identifier: GO:0036152
Synonyms: phosphatidylethanolamine acyl-chain remodelling
Parent terms: is a phosphatidylcholine metabolic process
Aspect: biological process
Evidence codes: IBA biological aspect of ancestor

Genes annotated directly (1):
- nes (nessy): involved in, IBA
